# TG(20:1(11Z)/22:5(7Z,10Z,13Z,16Z,19Z)/18:3(9Z,12Z,15Z))

Organism: Homo sapiens
Source: Harmonizome dataset HMDB Metabolites of Enzymes
Set type: metabolite
Association: protein-metabolite associations by manual literature curation
Measurement: association by literature curation

Genes (34):
APOA1, CD36, APOC3, PNLIPRP1, MOGAT3, MTTP, LIPA, APOA4, CPT1A, PLB1, CPT2, DGAT2, LIPG, P4HB, LIPE, CES1, LIPF, APOA5, MOGAT1, MOGAT2, LIPC, CEL, MGLL, CPT1B, LPL,
APOB, APOE, PNLIP, PNPLA4, PNLIPRP2, CETP, DGAT1, PNPLA3, SLC27A1

Link: http://www.hmdb.ca/metabolites/HMDB50825
